Phenotype: absent vestibular ganglion
Species: Mus musculus
Database: Mouse Genome Informatics, Mammalian Phenotype annotations of single-gene genotypes
Description: absence of the group of bipolar sensory nerve cell bodies concerned with equilibration that form a swelling on the vestibular part of the eighth cranial nerve in the fundus of the internal acoustic meatus
Identifier: MP:0004299
Synonyms: absent ganglion vestibulare; absent Scarpa ganglion
Parent terms: is a abnormal vestibular ganglion morphology

Genes whose perturbation gives this phenotype (1):
- Eya1 (EYA transcriptional coactivator and phosphatase 1): Eya1<tm1Rilm>/Eya1<tm1Rilm> PMID:10471511
